Relations of Homo sapiens LINC01554 in curated interaction databases, through Pathway Commons

LINC01554 interacts with AARS1 (BioGRID) [PMID 30809309]; ACADVL (BioGRID) [PMID 30809309]; ACIN1 (BioGRID) [PMID 30809309]; ACTB (BioGRID) [PMID 30809309]; ACTG1 (BioGRID) [PMID 30809309]; ACTN1 (BioGRID) [PMID 30809309]; ACTN3 (BioGRID) [PMID 30809309]; ACTR3 (BioGRID) [PMID 30809309]; ALDOA (BioGRID) [PMID 30809309]; ANXA2 (BioGRID) [PMID 30809309]; ANXA5 (BioGRID) [PMID 30809309]; ANXA6 (BioGRID) [PMID 30809309]; APEX1 (BioGRID) [PMID 30809309]; ARHGAP1 (BioGRID) [PMID 30809309]; ASS1 (BioGRID) [PMID 30809309]; ATAD3A (BioGRID) [PMID 30809309]; ATIC (BioGRID) [PMID 30809309]; ATP5F1A (BioGRID) [PMID 30809309]; BZW2 (BioGRID) [PMID 30809309]; CANX (BioGRID) [PMID 30809309]; CCT2 (BioGRID) [PMID 30809309]; CCT3 (BioGRID) [PMID 30809309]; CCT4 (BioGRID) [PMID 30809309]; CCT6A (BioGRID) [PMID 30809309]; CCT7 (BioGRID) [PMID 30809309].
LINC01554 interacts with CKAP4 (BioGRID) [PMID 30809309]; CS (BioGRID) [PMID 30809309]; CTPS1 (BioGRID) [PMID 30809309]; DDX3X (BioGRID) [PMID 30809309]; DDX46 (BioGRID) [PMID 30809309]; DHX9 (BioGRID) [PMID 30809309]; DNAH2 (BioGRID) [PMID 30809309]; DNAJA1 (BioGRID) [PMID 30809309]; DST (BioGRID) [PMID 30809309]; DYNC1H1 (BioGRID) [PMID 30809309]; EDARADD (BioGRID) [PMID 30809309]; EEF1G (BioGRID) [PMID 30809309]; EEF2 (BioGRID) [PMID 30809309]; EIF3A (BioGRID) [PMID 30809309]; EIF3E (BioGRID) [PMID 30809309]; EIF4A2 (BioGRID) [PMID 30809309]; EIF4B (BioGRID) [PMID 30809309]; ENO1 (BioGRID) [PMID 30809309]; ENO3 (BioGRID) [PMID 30809309]; EPRS1 (BioGRID) [PMID 30809309]; ERO1A (BioGRID) [PMID 30809309]; G3BP1 (BioGRID) [PMID 30809309]; G6PD (BioGRID) [PMID 30809309]; GANAB (BioGRID) [PMID 30809309]; GAPDH (BioGRID) [PMID 30809309].
LINC01554 interacts with GARS1 (BioGRID) [PMID 30809309]; GDI2 (BioGRID) [PMID 30809309]; GPI (BioGRID) [PMID 30809309]; GTF2I (BioGRID) [PMID 30809309]; HIVEP2 (BioGRID) [PMID 30809309]; HMCN1 (BioGRID) [PMID 30809309]; HNRNPF (BioGRID) [PMID 30809309]; HSP90AA1 (BioGRID) [PMID 30809309]; HSP90B1 (BioGRID) [PMID 30809309]; HSPA1L (BioGRID) [PMID 30809309]; HSPA5 (BioGRID) [PMID 30809309]; HSPA8 (BioGRID) [PMID 30809309]; HSPA9 (BioGRID) [PMID 30809309]; HSPD1 (BioGRID) [PMID 30809309]; HYOU1 (BioGRID) [PMID 30809309]; IDH1 (BioGRID) [PMID 30809309]; IPO4 (BioGRID) [PMID 30809309]; IPO7 (BioGRID) [PMID 30809309]; IPO9 (BioGRID) [PMID 30809309]; ITPR2 (BioGRID) [PMID 30809309]; KARS1 (BioGRID) [PMID 30809309]; KPNA1 (BioGRID) [PMID 30809309]; KPNB1 (BioGRID) [PMID 30809309]; KRT18 (BioGRID) [PMID 30809309]; KRT7 (BioGRID) [PMID 30809309].
LINC01554 interacts with KRT8 (BioGRID) [PMID 30809309]; KRT8P3 (BioGRID) [PMID 30809309]; LRPPRC (BioGRID) [PMID 30809309]; MCM7 (BioGRID) [PMID 30809309]; MSN (BioGRID) [PMID 30809309]; MYO18A (BioGRID) [PMID 30809309]; NAP1L1 (BioGRID) [PMID 30809309]; NAP1L4 (BioGRID) [PMID 30809309]; NCBP1 (BioGRID) [PMID 30809309]; NCL (BioGRID) [PMID 30809309]; NPM1 (BioGRID) [PMID 30809309]; OLA1 (BioGRID) [PMID 30809309]; OXCT1 (BioGRID) [PMID 30809309]; PABPC1 (BioGRID) [PMID 30809309]; PCBP2 (BioGRID) [PMID 30809309]; PDIA3 (BioGRID) [PMID 30809309]; PDIA6 (BioGRID) [PMID 30809309]; PFAS (BioGRID) [PMID 30809309]; PGD (BioGRID) [PMID 30809309]; PGK1 (BioGRID) [PMID 30809309]; PGM1 (BioGRID) [PMID 30809309]; PHGDH (BioGRID) [PMID 30809309]; PKM (BioGRID) [PMID 30809309]; PLOD2 (BioGRID) [PMID 30809309]; PMPCA (BioGRID) [PMID 30809309].
LINC01554 interacts with POR (BioGRID) [PMID 30809309]; PPP2R1A (BioGRID) [PMID 30809309]; PSMC1 (BioGRID) [PMID 30809309]; PSMD2 (BioGRID) [PMID 30809309]; PSMD7 (BioGRID) [PMID 30809309]; PTBP1 (BioGRID) [PMID 30809309]; RARA (BioGRID) [PMID 30809309]; RDX (BioGRID) [PMID 30809309]; RPL6 (BioGRID) [PMID 30809309]; RPSA (BioGRID) [PMID 30809309]; RTCB (BioGRID) [PMID 30809309]; RTN4 (BioGRID) [PMID 30809309]; SARS1 (BioGRID) [PMID 30809309]; SEPTIN7 (BioGRID) [PMID 30809309]; SEPTIN9 (BioGRID) [PMID 30809309]; SERPINH1 (BioGRID) [PMID 30809309]; SFPQ (BioGRID) [PMID 30809309]; SQSTM1 (BioGRID) [PMID 30809309]; TARS1 (BioGRID) [PMID 30809309]; TGFBI (BioGRID) [PMID 30809309]; THOP1 (BioGRID) [PMID 30809309]; TKT (BioGRID) [PMID 30809309]; TTF2 (BioGRID) [PMID 30809309]; TUBA1A (BioGRID) [PMID 30809309]; TUBA8 (BioGRID) [PMID 30809309].
LINC01554 interacts with TUBB (BioGRID) [PMID 30809309]; TUBB2A (BioGRID) [PMID 30809309]; TUBB3 (BioGRID) [PMID 30809309]; TUBB4A (BioGRID) [PMID 30809309]; TUBB4B (BioGRID) [PMID 30809309]; TUBB6 (BioGRID) [PMID 30809309]; TUFM (BioGRID) [PMID 30809309]; TXNRD1 (BioGRID) [PMID 30809309]; TYMP (BioGRID) [PMID 30809309]; UBA1 (BioGRID) [PMID 30809309]; VCL (BioGRID) [PMID 30809309]; VCP (BioGRID) [PMID 30809309]; VIM (BioGRID) [PMID 30809309]; VPS35 (BioGRID) [PMID 30809309]; WARS1 (BioGRID) [PMID 30809309]; XPO1 (BioGRID) [PMID 30809309]; XRCC5 (BioGRID) [PMID 30809309].